Organism: Homo sapiens
Source: Harmonizome dataset GeneSigDB Published Gene Signatures
Set type: PubMedID
Association: gene-PubMedID associations by PubMedID of publication reporting gene signature
Measurement: association by data aggregation

Genes (81):
- ABR (ABR activator of RhoGEF and GTPase)
- ABTB2 (ankyrin repeat and BTB domain containing 2)
- ADAM10 (ADAM metallopeptidase domain 10)
- AHNAK (AHNAK nucleoprotein)
- AHR (aryl hydrocarbon receptor)
- ANXA1 (annexin A1)
- ANXA2 (annexin A2)
- ARL4A (ARF like GTPase 4A)
- ATP2B3 (ATPase plasma membrane Ca2+ transporting 3)
- BASP1 (brain abundant membrane attached signal protein 1)
- BCAT1 (branched chain amino acid transaminase 1)
- CACNA1F (calcium voltage-gated channel subunit alpha1 F)
- CCNA1 (cyclin A1)
- CCNH (cyclin H)
- CD44 (CD44 molecule (IN blood group))
- CLEC11A (C-type lectin domain containing 11A)
- CRABP2 (cellular retinoic acid binding protein 2)
- CSPG4 (chondroitin sulfate proteoglycan 4)
- CSTA (cystatin A)
- CYB561D2 (cytochrome b561 family member D2)
- CYB5R3 (cytochrome b5 reductase 3)
- DAD1 (defender against cell death 1)
- EGR1 (early growth response 1)
- EMP3 (epithelial membrane protein 3 (MAM blood group))
- FEZ1 (fasciculation and elongation protein zeta 1)
- FLNA (filamin A)
- FLT3 (fms related receptor tyrosine kinase 3)
- GALC (galactosylceramidase)
- GLUD1 (glutamate dehydrogenase 1)
- GPR183 (G protein-coupled receptor 183)
- GRB2 (growth factor receptor bound protein 2)
- HNRNPH2 (heterogeneous nuclear ribonucleoprotein H2)
- HOXA5 (homeobox A5)
- HOXA9 (homeobox A9)
- IGFBP7 (insulin like growth factor binding protein 7)
- ITPA (inosine triphosphatase)
- KCNAB2 (potassium voltage-gated channel subfamily A regulatory beta subunit 2)
- KLRK1 (killer cell lectin like receptor K1)
- LGALS1 (galectin 1)
- LILRA1 (leukocyte immunoglobulin like receptor A1)
- LILRB1 (leukocyte immunoglobulin like receptor B1)
- LMNA (lamin A/C)
- LMO2 (LIM domain only 2)
- MAP2K6 (mitogen-activated protein kinase kinase 6)
- MAP7 (microtubule associated protein 7)
- MBNL1 (muscleblind like splicing regulator 1)
- MED13L (mediator complex subunit 13L)
- MLC1 (modulator of VRAC current 1)
- MRPL33 (mitochondrial ribosomal protein L33)
- MT1B (metallothionein 1B)
- MT1E (metallothionein 1E)
- MT1G (metallothionein 1G)
- MT1H (metallothionein 1H)
- NLRP3 (NLR family pyrin domain containing 3)
- PALLD (palladin, cytoskeletal associated protein)
- PER1 (period circadian regulator 1)
- PLD1 (phospholipase D1)
- PLXNC1 (plexin C1)
- PROM1 (prominin 1)
- PRRX1 (paired related homeobox 1)
- PTPRC (protein tyrosine phosphatase receptor type C)
- PTX3 (pentraxin 3)
- QPRT (quinolinate phosphoribosyltransferase)
- RNASE2 (ribonuclease A family member 2)
- RNASE3 (ribonuclease A family member 3)
- S100A10 (S100 calcium binding protein A10)
- S100A4 (S100 calcium binding protein A4)
- SAMHD1 (SAM and HD domain containing deoxynucleoside triphosphate triphosphohydrolase 1)
- SERPINB1 (serpin family B member 1)
- SERPINB8 (serpin family B member 8)
- SLC1A4 (solute carrier family 1 member 4)
- SLC75A1 (solute carrier family 75 member 1)
- SPN (sialophorin)
- SRGN (serglycin)
- TAGLN2 (transgelin 2)
- TBC1D8 (TBC1 domain family member 8)
- TES (testin LIM domain protein)
- TRIOBP (TRIO and F-actin binding protein)
- TSPO (translocator protein)
- TYROBP (transmembrane immune signaling adaptor TYROBP)
- VCAN (versican)

Gene set: 11731795-SuppTable2
Study: PMID:11731795
Link: http://genesigdb.org/genesigdb/signaturedetail.jsp?signatureId=11731795-SuppTable2
